Organism: Homo sapiens
Source: Harmonizome dataset HMDB Metabolites of Enzymes
Set type: metabolite
Association: protein-metabolite associations by manual literature curation
Measurement: association by literature curation

Genes (9):
- ABCB11 (ATP binding cassette subfamily B member 11)
- ABCC3 (ATP binding cassette subfamily C member 3)
- FABP6 (fatty acid binding protein 6)
- SLC10A1 (solute carrier family 10 member 1)
- SLC10A2 (solute carrier family 10 member 2)
- SLCO1A2 (solute carrier organic anion transporter family member 1A2)
- SLCO1B1 (solute carrier organic anion transporter family member 1B1)
- SLCO1B3 (solute carrier organic anion transporter family member 1B3)
- SLCO4A1 (solute carrier organic anion transporter family member 4A1)

Gene list: 7a,12a-Dihydroxy-3-oxo-4-cholenoic acid
Link: http://www.hmdb.ca/metabolites/HMDB00447
